Set: MITOCHONDRIAL ELECTRON TRANSPORT CHAIN FUNCTION
Species: Homo sapiens
Database: Enrichr library CM4AI U2OS Protein Localization Assemblies
Set type: subunits of a protein complex or assembly
Resource: https://cm4ai.org/

Genes (27):
- DCTD (dCMP deaminase)
- DNLZ (DNL-type zinc finger)
- HTRA2 (HtrA serine peptidase 2)
- MT-ND4 (mitochondrially encoded NADH dehydrogenase 4)
- NDUFA13 (NADH:ubiquinone oxidoreductase subunit A13)
- NDUFA7 (NADH:ubiquinone oxidoreductase subunit A7)
- NDUFA8 (NADH:ubiquinone oxidoreductase subunit A8)
- NDUFA9 (NADH:ubiquinone oxidoreductase subunit A9)
- NDUFAB1 (NADH:ubiquinone oxidoreductase subunit AB1)
- NDUFAF4 (NADH:ubiquinone oxidoreductase complex assembly factor 4)
- NDUFB1 (NADH:ubiquinone oxidoreductase subunit B1)
- NDUFB11 (NADH:ubiquinone oxidoreductase subunit B11)
- NDUFB4 (NADH:ubiquinone oxidoreductase subunit B4)
- NDUFB5 (NADH:ubiquinone oxidoreductase subunit B5)
- NDUFB6 (NADH:ubiquinone oxidoreductase subunit B6)
- NDUFB8 (NADH:ubiquinone oxidoreductase subunit B8)
- NDUFB9 (NADH:ubiquinone oxidoreductase subunit B9)
- NDUFS1 (NADH:ubiquinone oxidoreductase core subunit S1)
- NDUFS2 (NADH:ubiquinone oxidoreductase core subunit S2)
- NDUFS4 (NADH:ubiquinone oxidoreductase subunit S4)
- NDUFS8 (NADH:ubiquinone oxidoreductase core subunit S8)
- NDUFV1 (NADH:ubiquinone oxidoreductase core subunit V1)
- NDUFV2 (NADH:ubiquinone oxidoreductase core subunit V2)
- NDUFV3 (NADH:ubiquinone oxidoreductase subunit V3)
- PRELID1 (PRELI domain containing 1)
- TIMMDC1 (translocase of inner mitochondrial membrane domain containing 1)
- TMEM126B (transmembrane protein 126B)
